Organism: Homo sapiens
Source: Harmonizome dataset DISEASES Text-mining Gene-Disease Association Evidence Scores
Set type: disease
Association: gene-disease associations from automated text-mining of biomedical literature
Measurement: association by text-mining

Genes (122):
SLC6A4, MOBP, INTS8, BCHE, COCH, DRD2, OPRM1, DMAP1, SLC6A2, CRIP2, PPFIA3, TRDMT1, SLC18A2, TAAR1, PDYN, DBH, PTK2, CRH, DRD3, SLC6A3, GRK3, RNMT, CHURC1, DRD1, NACC1,
HTR1A, ATP5F1A, LAMB1, PLP1, HTN3, MAL2, POMC, AKTIP, CNOT2, GRM5, PRTN3, TFAP2C, CCKAR, CLMP, PRDX2, BTC, CARTPT, SLC4A11, ADRA2C, CCKBR, GNE, THRSP, ANKK1, HTR3A, KLHL17,
DRD4, PCDH8, GRIK1, CRHR1, GABBR1, HINT1, CHRNA4, MAOB, OXT, NR3C1, HDAC2, ITGB6, ETFA, GRAP2, SOX3, NPSR1, PCYT1A, CYP2C9, HESX1, CYP26A1, DPYSL2, HTR2C, NRGN, VKORC1, CYP2C19,
MAGEC1, PITX3, CLDN11, PVALB, RECK, ALCAM, SOCS3, SNCB, PRL, OTX2, NR1I3, CYP3A4, EPHB4, GRM2, HGS, SARS1, EMP1, FOSB, NPS, PIN1, CYP2C8, NTS, MGP, CYP2D7, CYP2D6,
MBP, FBXO17, ADCY2, PPBP, NDUFB11, NGF, TKT, GRM1, PPIG, CORT, PSENEN, FH, UCN, CCK, CREB1, ACHE, SOX10, GPX5, GRIA1, GPX4, OR10T2, GPX1

Gene set: cocaine abuse
A substance abuse that involves the recurring use of cocaine despite negative consequences. (Human Disease Ontology, DOID_809)
